miRNA metabolic process
Sus scrofa, Gene Ontology annotations

The chemical reactions and pathways involving miRNA, microRNA, a class of single-stranded RNA molecules of about 21-23 nucleotides in length, which regulates gene expression.

Identifier: GO:0010586
Synonyms: microRNA metabolic process
Parent terms: is a RNA metabolic process
Child terms with annotated genes: miRNA catabolic process (9)
Aspect: biological process
Evidence codes: IEA electronic annotation

Genes annotated directly (1):
- TUT4 (terminal uridylyl transferase 4): involved in, IEA

Further genes annotated to more specific terms (8):
LIN28A, A0A8D0P6A0, LIN28B, ELOB, SND1, PARN, DIS3L2, TENT2
